# regulation of sulfur utilization

Organism: Arabidopsis thaliana
Source: Gene Ontology annotations
Aspect: biological process
Evidence codes: IMP mutant phenotype

Any process that modulates the frequency, rate or extent of sulfur utilization.

Genes annotated directly (1):
- ATSDI1 (Tetratricopeptide repeat (TPR)-like superfamily protein): acts upstream of or within, IMP PMID:19154231

Identifier: GO:0006792
Synonyms: regulation of sulphur utilization
Parent terms: is a regulation of response to nutrient levels
Regulates: regulates sulfur utilization
